Organism: Homo sapiens
Source: Probes & Drugs

Targets (4):
- ACHE (acetylcholinesterase (Yt blood group)): biochemical pActivity 4.83
- BCHE (butyrylcholinesterase): covalent; biochemical pActivity 4.53
- MAOA (monoamine oxidase A): biochemical pActivity 5.01
- MAOB (monoamine oxidase B): biochemical pActivity 4.67

Compound: PD168453
